microRNA: gga-miR-1636
Species: Gallus gallus
Database: miRDB v6.0
Method: targets predicted by MirTarget, scored from 50 to 100; a score above 80 is most likely real

Predicted targets, score 80 to 90 (67):
ABCA9, ARC, CALB1, CCDC88B, CDC73, CDIN1, CHRNB3, CIITA, CLN5, COPS2, DENND3, DPEP2, FBLN5, FCN3, FER, FILIP1L, FMOD, GJA5, GLP2R, GPHRB, GPR171, GRK5, HINT3, HSPA12A, IL13RA1,
IL1RL2, KCNQ5, LDB2, LGALS8, LRRC27, LYN, MAPK1IP1L, MAPK8IP3, MMP9, MYO3B, NEBL, NFYA, NR2C2AP, NUDT2, ONECUT1, OPNP, PGS1, PLEKHM3, POLDIP2, PPP1R15B, RAB5C, RER1, RFLNA, RFTN2, RYR3,
SEC16A, SLC1A2, SLC8A3, STRIP2, STUM, TAPT1, TBXT, TFRC, TGOLN2, THSD7A, TRAPPC2L, TRPC5, TTYH1, USP19, VMO1, WWC3, XKR6

Predicted targets, score 90 to 100 (21):
EGFLAM, FBXL12, FOXP4, GDPD5, LBH, MYO1C, NAGPA, NDFIP1, P2RY12, PAX5, RCAN3, SGTA, SH2B3, SH3PXD2A, SLC1A1, TMED6, TMEM273, TPM1, TSHZ1, WDR12, ZMAT4

Transcript models since retired from RefSeq, score 80 or more (58):
XM_004936482, XM_004938244, XM_004942264, XM_015275146, XM_015275147, XM_015275148, XM_015275149, XM_015275574, XM_015276189, XM_015277446, XM_015277456, XM_015277811, XM_015277812, XM_015277815, XM_015277885, XM_015277889, XM_015277896, XM_015277900, XM_015277908, XM_015277912, XM_015279932, XM_015280977, XM_015281274, XM_015281278, XM_015281279,
XM_015283234, XM_015283428, XM_015284118, XM_015285732, XM_015285733, XM_015286929, XM_015286930, XM_015286931, XM_015286932, XM_015287292, XM_015287293, XM_015287294, XM_015287295, XM_015287296, XM_015287297, XM_015287298, XM_015287299, XM_015287300, XM_015287301, XM_015289408, XM_015289409, XM_015292278, XM_015293232, XM_015294035, XM_015294726,
XM_015295941, XM_015296824, XM_015298937, XM_015298938, XM_015298944, XM_415108, XM_416915, XM_420736
